PMC3025359__F1
Homo sapiens, Harmonizome dataset PFOCR Pathway Figure Associations 2023

Mincle- and Dectin-1-mediated signalling in response to mycobacteria (Pathway Figure Optical Character Recognition, )

Study: PMC3025359
Link: https://pfocr.wikipathways.org/figures/PMC3025359__F1.html
Set type: pathway

Genes (8):
- TRAF6 (TNF receptor associated factor 6)
- SRC (SRC proto-oncogene, non-receptor tyrosine kinase)
- CARD9 (caspase recruitment domain family member 9)
- IRAK4 (interleukin 1 receptor associated kinase 4)
- APC (APC regulator of Wnt signaling pathway)
- SYK (spleen associated tyrosine kinase)
- CD4 (CD4 molecule)
- MYD88 (MYD88 innate immune signal transduction adaptor)
